Y phosphatase
Caenorhabditis elegans, WormEnrichr library Pfam Domains 2019

Set type: genes whose proteins contain a domain or belong to a family

Genes (13):
ptp-2, ptrg-1, egg-5, ptp-1, sdf-9, eak-6, ida-1, ptp-3, dep-1, daf-18, egg-3, egg-4, clr-1
